Organism: Rattus norvegicus
Source: Gene Ontology annotations
Aspect: molecular function
Evidence codes: ISO sequence orthology

Genes annotated directly (1):
- Sord: enables, ISO

GO term: (R,R)-butanediol dehydrogenase activity
Catalysis of the reversible reaction: (R,R)-butane-2,3-diol + NAD+ = (R)-acetoin + NADH + H+.
Identifier: GO:0000721
Parent terms: is a oxidoreductase activity, acting on the CH-OH group of donors, NAD or NADP as acceptor
